hsa-miR-3917
Homo sapiens, Harmonizome dataset TargetScan Predicted Conserved microRNA Targets

Link: http://www.targetscan.org/cgi-bin/targetscan/vert_70/targetscan.cgi?mirg=hsa-miR-3917
Set type: microRNA
Association: target gene-microRNA associations predicted using conserved miRNA seed sequences
Measurement: association by computational motif search

Genes (8):
KIF1C, SYT3, KCNK3, CDK5R2, NKD1, ZFTA, PACSIN1, KCMF1
